Endometrial Adenoacanthoma
Homo sapiens, Harmonizome dataset DisGeNET Gene-Disease Associations

Link: https://www.disgenet.org/browser/0/1/0/C0279763
Set type: disease
Association: gene-disease associations curated from genetic association studies
Measurement: genetic association by data aggregation from genome-wide association and other genetic association studies

Genes (7):
GPX3, FGFR2, KRAS, PIK3R2, IRF1, RRM2, EGFR
